# B cell chemotaxis

Organism: Canis lupus familiaris
Source: Gene Ontology annotations
Aspect: biological process
Evidence codes: IEA electronic annotation

The directed movement of a B cell guided by a specific chemical concentration gradient. Movement may be towards a higher concentration (positive chemotaxis) or towards a lower concentration (negative chemotaxis).

Genes annotated directly (3):
- CXCL13 (C-X-C motif chemokine ligand 13): involved in, IEA
- GAS6 (growth arrest specific 6): involved in, IEA
- HSD3B7 (hydroxy-delta-5-steroid dehydrogenase, 3 beta- and steroid delta-isomerase 7): involved in, IEA

Identifier: GO:0035754
Parent terms: is a lymphocyte chemotaxis
